Organism: Homo sapiens
Source: miEAA, miRPathDB GO Molecular function mature

microRNAs (3):
hsa-miR-196b-5p, hsa-miR-27b-5p, hsa-miR-6735-3p

microRNA set: ADP-ribosylation factor binding
